GO term: hydroxymethylglutaryl-CoA reductase (NADPH) activity
Species: Schizosaccharomyces pombe
Database: Gene Ontology annotations
Description: Catalysis of the reaction: (R)-mevalonate + CoA + 2 NADP+ = (S)-3-hydroxy-3-methylglutaryl-CoA + 2 H+ + 2 NADPH.
Identifier: GO:0004420
Parent terms: is a oxidoreductase activity, acting on the CH-OH group of donors, NAD or NADP as acceptor
Aspect: molecular function
Evidence codes: IBA biological aspect of ancestor; IDA direct assay; IEA electronic annotation; IMP mutant phenotype

Genes annotated directly (1):
- hmg1 (3-hydroxy-3-methylglutaryl-CoA reductase Hmg1): enables, IDA PMID:19041767; IMP PMID:19486165; IDA PMID:20576575; IDA PMID:21680738; 2 more
